Organism: Homo sapiens
Source: Enrichr library Rummagene transcription factors
Set type: gene sets mined from supplementary tables of open-access papers
Resource: https://rummagene.com/

Genes (43):
- ADGRG1 (adhesion G protein-coupled receptor G1)
- ALDH2 (aldehyde dehydrogenase 2 family member)
- AMT (aminomethyltransferase)
- ARRB2 (arrestin beta 2)
- BCAT2 (branched chain amino acid transaminase 2)
- CABCOCO1 (ciliary associated calcium binding coiled-coil 1)
- CD160 (CD160 molecule)
- CDIN1 (CDAN1 interacting nuclease 1)
- CORO1C (coronin 1C)
- CST3 (cystatin C)
- CTBP2 (C-terminal binding protein 2)
- DAPK1 (death associated protein kinase 1)
- DUSP6 (dual specificity phosphatase 6)
- FTH1 (ferritin heavy chain 1)
- FTSJ3 (FtsJ RNA 2'-O-methyltransferase 3)
- GABRG1 (gamma-aminobutyric acid type A receptor subunit gamma1)
- GPC4 (glypican 4)
- GRSF1 (G-rich RNA sequence binding factor 1)
- HNRNPDL (heterogeneous nuclear ribonucleoprotein D like)
- HSP90AB1 (heat shock protein 90 alpha family class B member 1)
- HSP90AB3P (heat shock protein 90 alpha family class B member 3, pseudogene)
- IL18RAP (interleukin 18 receptor accessory protein)
- IL20RA (interleukin 20 receptor subunit alpha)
- KCNRG (potassium channel regulator)
- KDM8 (lysine demethylase 8 (putative))
- MAP3K3 (mitogen-activated protein kinase kinase kinase 3)
- MLLT6 (MLLT6, PHD finger containing)
- MTHFD1 (methylenetetrahydrofolate dehydrogenase, cyclohydrolase and formyltetrahydrofolate synthetase 1)
- MYH9 (myosin heavy chain 9)
- PHACTR1 (phosphatase and actin regulator 1)
- PPIL2 (peptidylprolyl isomerase like 2)
- SASH1 (SAM and SH3 domain containing 1)
- SATB1 (SATB homeobox 1)
- SMAD7 (SMAD family member 7)
- SMPD1 (sphingomyelin phosphodiesterase 1)
- SPRED2 (sprouty related EVH1 domain containing 2)
- STOM (stomatin)
- TAF1C (TATA-box binding protein associated factor, RNA polymerase I subunit C)
- TBX20 (T-box transcription factor 20)
- TSPAN14 (tetraspanin 14)
- UHRF1 (ubiquitin like with PHD and ring finger domains 1)
- WNT8A (Wnt family member 8A)
- ZC3HAV1 (zinc finger CCCH-type containing, antiviral 1)

Set: PMC3573729-nl3042917 Si 005.xlsx-OWY Overlap With ANOVA-ORKIN NANOG NANOG
Study: PMC3573729
